Gene list: embryonic axis specification
Species: Danio rerio
Database: FishEnrichr library Phenotype GeneRIF
Set type: genes linked to the term through PubMed papers that mention both

Genes (19):
192346 axin1 axin2 buc ctnnb1 eaf1 eaf2 epas1b kif5ba leg1.1 nanog net1 nr3c1 pou5f3 smad1 smad5 smad9 tbx16 tbxta
